GO term: regulation of phosphatidylinositol 3-kinase/protein kinase B signal transduction
Species: Mus musculus
Database: Gene Ontology annotations
Description: Any process that modulates the frequency, rate or extent of phosphatidylinositol 3-kinase/protein kinase B signal transduction.
Identifier: GO:0051896
Synonyms: regulation of phosphatidylinositol 3-kinase signaling/protein kinase B signal transduction; regulation of PI3K-PKB/Akt pathway; regulation of PI3K/Akt signal transduction; regulation of PI3K/PKB signal transduction
Parent terms: is a regulation of intracellular signal transduction
Regulates: regulates phosphatidylinositol 3-kinase/protein kinase B signal transduction
Child terms with annotated genes: positive regulation of phosphatidylinositol 3-kinase/protein kinase B signal transduction (233); negative regulation of phosphatidylinositol 3-kinase/protein kinase B signal transduction (76)
Aspect: biological process
Evidence codes: IBA biological aspect of ancestor; IDA direct assay; IEA electronic annotation; IMP mutant phenotype; ISO sequence orthology; ISS sequence or structural similarity; TAS traceable author statement

Genes annotated directly (29):
- Ntrk2 (neurotrophic tyrosine kinase, receptor, type 2): involved in, IMP PMID:15372074; IEA
- Clcf1 (cardiotrophin-like cytokine factor 1): involved in, TAS PMID:15450249
- Lime1 (Lck interacting transmembrane adaptor 1): acts upstream of or within, IMP PMID:16249387
- Ppp1r16b (protein phosphatase 1, regulatory subunit 16B): involved in, IBA; IEA
- Inpp4a (inositol polyphosphate-4-phosphatase, type I): involved in, IBA
- Pten (phosphatase and tensin homolog): involved in, IBA
- Hdac2 (histone deacetylase 2): acts upstream of or within, IMP (regulates phosphatidylinositol 3-kinase/protein kinase B signal transduction) PMID:17322895
- Inpp4b (inositol polyphosphate-4-phosphatase, type II): acts upstream of or within, IMP PMID:23078915 | involved in, IBA
- Rictor (RPTOR independent companion of MTOR, complex 2): involved in, IDA PMID:16962829; IEA; ISO
- Sesn3 (sestrin 3): acts upstream of or within, IDA PMID:22958918 | involved in, IEA
- Rcn3 (reticulocalbin 3, EF-hand calcium binding domain): involved in, IEA; ISO
- Fbxl2 (F-box and leucine-rich repeat protein 2): involved in, ISS; IEA; ISO
- Mtor (mechanistic target of rapamycin kinase): acts upstream of or within, IMP PMID:25139234 | involved in, IDA PMID:18566586; IDA PMID:21321111; IDA PMID:31548312; IEA
- Ptpn13 (protein tyrosine phosphatase, non-receptor type 13): involved in, ISS; IBA; ISO
- Rnf41 (ring finger protein 41): acts upstream of or within, ISO
- Ceacam2 (CEA cell adhesion molecule 2): involved in, ISO
- Sesn2 (sestrin 2): involved in, IEA
- Dipk2a (divergent protein kinase domain 2A): involved in, ISS; IBA; IEA; ISO
- Hmga1 (high mobility group AT-hook 1): acts upstream of or within, IMP PMID:19460132
- Inpp5f (inositol polyphosphate-5-phosphatase F): acts upstream of or within, ISO
- Pde3b (phosphodiesterase 3B, cGMP-inhibited): involved in, ISO
- Ceacam1 (CEA cell adhesion molecule 1): involved in, ISS; ISO
- Cav3 (caveolin 3): acts upstream of or within, IMP PMID:21182936
- Rras (RAS oncogene related): involved in, IEA; ISO
- Rasgrp1 (RAS guanyl releasing protein 1): acts upstream of or within, IMP (regulates phosphatidylinositol 3-kinase/protein kinase B signal transduction) PMID:17190838
- Cep55 (centrosomal protein 55): involved in, IEA
- Rapgef3 (Rap guanine nucleotide exchange factor (GEF) 3): involved in, IEA; ISO
- Sesn1 (sestrin 1): acts upstream of or within, IDA PMID:22958918 | involved in, IEA
- Stk11 (serine/threonine kinase 11): acts upstream of or within, IMP (regulates phosphatidylinositol 3-kinase/protein kinase B signal transduction) PMID:18381428

Further genes annotated to more specific terms (297):
P2rx4, Tnfsf11, Agt, Mir423, Rasd2, Rgl2, Mir494, Inpp5k, Vav2, Ube3a, Tspyl5, Serpine2, Ddr1, Lin28a, Ntf3, Hgf, Prkca, Mup2, Mup11, Reln, Sema5a, Gper1, Slc9d1, Maz, Rapgef1,
Arfgef1, Ppp2ca, Mup4, Adora1, Arrb2, Ngfr, Stambp, Cavin3, Dab2ip, Gpx1, Tpbg, Rara, Pik3ap1, Tbk1, Mydgf, Usp49, Il18, Twist1, Gata3, Cpne1, Pink1, Mir143, Cryba1, Prr5l, Il1r1,
Pik3cb, Nts, Mertk, Vegfa, Fgfr1, Btbd10, Sh2b3, Hax1, Tcf7l2, Src, Gdnf, F2rl1, Nlrc3, Irs2, Ep300, Cdc42, Sema4d, Flt1, Tmem100, Ddr2, Ilk, Nedd4, Jak2, Serpina12, Erfe,
Nherf2, Inpp5e, Fgr, Egfr, Mtdh, Extl3, Dlg1, Rac1, Nrg1, Ppard, Dcaf13, Il6, Klf4, Fn1, Ncor1, Tgfb2, Ins2, Ptpn11, Epha7, Irs1, Ccl19, Igf1, Vav1, Wdr91, Ltk,
Tgfbr1, Ccl21b, Osbpl8, Itgb1, Mup1, Flcn, Pou5f1, Plekha1, Il17a, Cd28, Eng, Pdgfa, Grm2, Igf1r, Fer, Them4, Phlpp1, Ntrk1, Lemd2, Unc5b, Trem2, Nkx3-1, Vegfb, Adam8, Cbl,
Bank1, Phlda3, Obscn, Pros1, P2ry12, Mir205, C1qtnf1, Ngf, Kdr, Phb1, Ryk, Tyro3, Cx3cr1, Cd19, Ptpn6, Vav3, C1qtnf12, Pdgfd, Lmbrd1, Cat, Gas6, Adra2a, Mstn, Pip5kl1, Cx3cl1,
Igf2, Fpr2, Epha8, Fpr3, Rack1, Drd2, Thbs1, Park7, C1qtnf3, Ret, Wnt5a, Specc1l, Myorg, Itsn1, Plxnb1, Hyal2, Fyn, Csf3, Ccdc88a, Gcnt2, Sema3e, Hcst, Ddb1, Fermt2, Fkbp5,
Ccl5, Pdgfrb, Fshr, Mfhas1, Rps6kb1, Lama1, Hbegf, Igfbp5, Gsk3b, Pik3cg, Tgfb1, Il33, Agap2, Pld2, Gdf15, Pecam1, Ptprj, Erbb2, Fgfr3, Ndp, Axl, Gfral, Lox, Sirt7, Dcn,
Myoc, Nop53, Aim2, Pik3r5, Itgb1bp1, Adra2b, Mul1, Rubcn, Pik3ca, Ptk2, Lep, Fgf2, Pik3ip1, Bag4, Meis3, Ntrk3, Angpt1, Cib1, Cntf, Mmp3, Thpo, Pdpk1, Pdgfc, Irs3, Iapp,
Wnt16, F2r, Cass4, Prr5, Mup3, Ppara, Adra2c, Ins1, Prkd1, Mup5, Dag1, Akt1, Mlst8, Tek, Nox4, Adora3, Ptk2b, Sco1, Il1b, Nrxn1, C1qbp, Pdgfb, Klk1b4, Mapkap1, Ddit3,
Tsc2, Fam110c, Csf1r, Rtn4, Ccl21a, Osm, Btn2a2, Irs4, Hnf1a, Cdkn2a, F2, Ccr7, Xbp1, Adtrp, Txn1, Ramp3, Egf, Sfrp5, Calcr, Mtm1, Nherf1, Stk3, Plk3, Ppp2r1a, Erbb4,
Magi2, Ambra1, Mst1r, Reg3a, Stox1, Chi3l1, Otud3, Lingo1, Smpd3, Pdcd6, Hpse, Insr, Ptpn1, Drd3, Tnf, Pkhd1, Sirt1, Selp, Cntnap2, Cxcl12, Spry2, Hcls1
